# inflammatory poikiloderma with hair abnormalities and acral keratoses

Organism: Homo sapiens
Source: Rat Genome Database disease ontology annotations
Evidence codes: IAGP association of genotype and phenotype

A skin disease characterized by mottled hyper- and hypopigmentation of the skin, sparse scalp hair and eyelashes, sparse or absent eyebrows, and palmoplantar keratoses that has material basis in homozygous mutation in the LTV1 gene on chromosome 6q24.2.

Genes annotated directly (1):
- LTV1 (LTV1 ribosome biogenesis factor): IAGP from ClinVar; IAGP from OMIM

Identifier: DOID:0070510
Synonyms: IPHAK; LIPHAK; LIPHAK syndrome
Parent terms: is a autosomal recessive disease; is a pigmentation disease; is a palmoplantar keratosis; is a hair disease; is a Skin Abnormalities
